Organism: Homo sapiens
Source: ChEA3 tissue library, lung
Content: genes co-expressed with the factor in samples of this tissue

Co-expressed genes (300):
SMG1, USP34, CPLANE1, TARBP1, NF1, VPS13A, NFAT5, CCDC14, HECTD4, SETD5, NR2C2, BIRC6, UBN2, ZNF780B, AHSA2P, DENND11, NBEA, HERC2P2, WDR27, KANSL1, WASH5P, ZMYM2, LRRC37A2, TAS2R3, AP000769.1,
OGT, SPDYE16, RAB11FIP1P1, RNF213, ZKSCAN8, PAN2, HERC2P9, RBM12B, SREK1, STAG3L5P, PSMD10P1, ANKRD36, GTF2I, ENOSF1, TIA1, NSUN5P1, ZNF248, ZNF507, BPTF, CREBZF, ZNF207, DNHD1, VPS13C, RBM26, TAS2R30,
RPL6P7, VMP1, NKTR, NPEPPS, MON2, BMS1P1, ALMS1, NPIPA1, ZC3H11A, ZBTB37, PIKFYVE, SLC12A2, MTUS1, LGSN, ACACA, PUM2, MED13, ASH1L, TUT4, STAG3, AKR1C1, NPIPB4, TBC1D8, ANKRD18A, DST,
SYNE2, AC004022.8, DMTF1, CTD-2146O16.1, TAS2R20, VPS54, MLLT10, AOPEP, ZBED6, SNX18P3, TMEM65, CCDC57, RP11-274J7.3, AC018463.4, SMG1P3, LRRC37A4P, LUC7L3, RALGAPB, ZNF84, MBTD1, ATG2B, SFSWAP, NPIPB9, SMG1P5, PPP1R9A,
SMAD2, DUXAP9, CEP95, HERC2, RP11-367O10.1, CHD6, PHKA2, DMXL2, OR13H1, SCAND3P1, GEN1, TAS2R19, OR13K1P, CD46, HNRNPH1, MED13L, PFN1P2, NBPF22P, ZZEF1, RP11-470B22.1, OBSCN, RP11-619A10.1, SLCO1C1, CTD-2010I16.1, POGZ,
TMEM161B, MAMDC4, GPR135, DDX17, RP11-1023L17.1, UBR3, NDUFB4P2, GOLGB1, CCNT2, KYNU, ZFP62, BRWD1, EHBP1, LIG3, MDN1, KMT2C, TAS2R50, TRPV1, LRP6, MPDZ, GABRE, ATM, ZNF658B, SFT2D2, BAZ2B,
SF3A3P1, ARHGEF28, ZNF621, AC003989.4, NDUFS5P1, UBR5, SMG1P1, ABI2, RP11-274B21.1, RAVER2, AC073109.2, NUFIP2, TRRAP, ABCC2, AKR1C2, BMS1P22, TSC1, MZF1, RBM33, ZKSCAN1, FGD6, DPY19L3, PATJ, TRPM7, ZNF587,
ZNF33A, ZDHHC8BP, WDFY3, RBAK, CDK13, ZNF532, LONRF2, ZFC3H1, PCMTD2, RBM17P2, RP11-639F1.3, PRRC2C, ZNF518A, LENG8, HPS4, ALOX12P2, MKLN1, YTHDC2, CHD2, KIAA0753, OR1AA1P, N4BP2L2, ZBED5, CTD-2571E19.3, SHANK2,
WDR11, MRTFB, SFR1P1, ADAMTS10, SNX13, PILRB, LHX4, TNKS, AC024937.6, MYSM1, CEP290, CDY5P, CDY9P, MGA, DIP2C-AS1, CLDN20, DMXL1, BTAF1, FANCC, ZNF442, SOS1, TRIM66, LDHAL6B, VPS13B, HUWE1,
RALGAPA1P1, MYEF2, PRP4K, ALS2, PHF14, RP3-406A7.5, CICP14, RPL12P20, BOD1L1, ATAD2B, ZNF704, TAS2R63P, RICTOR, SPIN3, ZFYVE16, BLTP1, YBX1P7, RP11-188C12.2, NCOA6, CYTH2, SRRM2, MARCKSL1P1, GPATCH2L, TET3, RP11-317B17.4,
HORMAD1, CTPS2, KIDINS220, ARL17A, CLASP2, FBXW2, NPIPB5, ANGEL2, USP24, HEATR5B, MAPK6P3, PRSS48, SMC6, PRPF3, PABPC1L, PSME4, CNTNAP3B, RP11-1264N5.1, MDM4, ZNF782, RP5-1049G16.4, CSPG4P12, RP11-241F15.10, RP11-289A15.1, CHD9,
TAS2R6P, SP1, RP3-407E4.3, KANSL1L, DOP1A, HECTD2, DOCK1, ZNF75BP, OGA, TTYH1, TNRC6A, ZNF280D, MCM3AP, DGKH, RPL31P20, GOLGA8B, GLIS3, RP11-219A15.1, ELK4, GABBR1, POLR2J3, KIF1B, FAN1, CEP192, ARID1B

Transcription factor: ZNF514 (zinc finger protein 514)
